# tube development

Organism: Mus musculus
Source: Gene Ontology annotations
Aspect: biological process
Further genes annotated only to more specific terms: 1004
Evidence codes: IEA electronic annotation; IGI genetic interaction

The process whose specific outcome is the progression of a tube over time, from its initial formation to a mature structure. Epithelial and endothelial tubes transport gases, liquids and cells from one site to another and form the basic structure of many organs and tissues including lung and trachea, kidney, the mammary gland, the vascular system and the gastrointestinal and urinary-genital tracts.

Genes annotated directly (2):
- Gli3 (GLI-Kruppel family member GLI3): acts upstream of or within, IGI with Gli2 (results in development of esophagus) PMID:9731531; IGI with Gli2 (results in development of trachea) PMID:9731531
- Gli2 (GLI-Kruppel family member GLI2): acts upstream of or within, IGI with Gli3 (results in development of esophagus) PMID:9731531; IGI with Gli3 (results in development of trachea) PMID:9731531

Genes annotated directly: involved in, IEA (16):
Adgrg1, Ahr, Bmper, Epas1, Hif1a, Lrp2, Plxna2, Plxna4, Prox1, Prox2, Sall1, Sim1, Sim2, Tgfb1, Tgfb2, Tgfb3

Identifier: GO:0035295
Parent terms: is a anatomical structure development; part of multicellular organism development
Child terms with annotated genes: neural tube development (197); respiratory tube development (252); embryonic heart tube development (97); tube morphogenesis (731); metanephric part of ureteric bud development (4); digestive tract development (152); oviduct development (7); semicircular canal development (13); common bile duct development (8); seminal vesicle epithelium development (1); paramesonephric duct development (5); renal tubule development (106); otic vesicle development (15); proximal convoluted tubule segment 2 development (1); collecting duct development (16); mesonephric tubule development (105); metanephric tubule development (23); nephric duct development (18); ureter development (19); seminiferous tubule development (29); epididymis development (2)
